Relations of Homo sapiens CAMP in curated interaction databases, through Pathway Commons

CAMP interacts with ACE2 (BioGRID) [PMID 33849267]; CTSG (HPRD) [PMID 11389039]; ELANE (HPRD) [PMID 11389039]; FPR2 (HPRD) [PMID 11015447]; IGF1R (BioGRID) [PMID 21685939]; KLK10 (BioGRID) [PMID 33961781]; LBP (HPRD) [PMID 11544322]; MAPK8 (IntAct/BioGRID) [PMID 21988832]; PRTN3 (HPRD) [PMID 11389039].